Organism: Homo sapiens
Source: Enrichr library Orphanet Augmented 2021
Set type: genes associated with a disease
Resource: http://www.orphadata.org/

Genes (101):
MS4A14 FCGR2A TNFRSF13B PLEK NCKAP1L LILRB2 GIMAP8 LILRA1 PDE1B FGL2 CD180 MS4A6A TFEC RASSF2 TCF4 PECAM1 TMEM273 MPEG1 MS4A7 FGD2 GAS7 PIK3CG MEF2A AKAP19 FLI1
TASL RUBCNL CIITA MNDA TYROBP CSF2RB PNOC RNASE6 CYRIA IRAG2 CELF2 EVI2A WDFY4 ARHGAP24 VSIG4 RASGRP3 TM6SF1 ARHGEF6 LMO2 IRAK3 FCGR2C P2RY13 P2RX1 RCSD1 DGKG
ENTPD1 CYBB HDAC9 COL19A1 PLXNC1 STX7 BTK ELMO1 PLD4 LILRB1 LILRB4 TLR7 COL24A1 CD86 ZEB2 TXLNB P2RY12 RASSF4 FGR GGTA1P MS4A4A F13A1 HCK SLC8A1 PHACTR1
LY86 PLCL1 GAPT WIPF1 LRRK2 FCGR2B CSF1R CD93 CAPN3 STAB1 MEF2C CMKLR1 EBF1 MARCHF1 PRKCB SLC9A9 TLR4 P2RX7 HVCN1 HGF CPNE5 SLC2A5 LAPTM5 PXK SPI1
IRAG1

Set: 5q14.3 microdeletion syndrome ORPHA:228384
